Organism: Homo sapiens
Source: Harmonizome dataset HMDB Metabolites of Enzymes
Set type: metabolite
Association: protein-metabolite associations by manual literature curation
Measurement: association by literature curation

Genes (34):
- PNLIP (pancreatic lipase)
- LIPC (lipase C, hepatic type)
- APOB (apolipoprotein B)
- LIPE (lipase E, hormone sensitive type)
- CES1 (carboxylesterase 1)
- MOGAT3 (monoacylglycerol O-acyltransferase 3)
- SLC27A1 (solute carrier family 27 member 1)
- APOA4 (apolipoprotein A4)
- CEL (carboxyl ester lipase)
- CD36 (CD36 molecule (CD36 blood group))
- LPL (lipoprotein lipase)
- APOE (apolipoprotein E)
- PLB1 (phospholipase B1)
- PNPLA3 (patatin like domain 3, 1-acylglycerol-3-phosphate O-acyltransferase)
- CETP (cholesteryl ester transfer protein)
- MTTP (microsomal triglyceride transfer protein)
- LIPA (lipase A, lysosomal acid type)
- APOC3 (apolipoprotein C3)
- LIPF (lipase F, gastric type)
- APOA1 (apolipoprotein A1)
- CPT2 (carnitine palmitoyltransferase 2)
- MGLL (monoglyceride lipase)
- LIPG (lipase G, endothelial type)
- CPT1B (carnitine palmitoyltransferase 1B)
- P4HB (prolyl 4-hydroxylase subunit beta)
- CPT1A (carnitine palmitoyltransferase 1A)
- APOA5 (apolipoprotein A5)
- PNPLA4 (patatin like domain 4, phospholipase and triacylglycerol lipase)
- DGAT1 (diacylglycerol O-acyltransferase 1)
- MOGAT2 (monoacylglycerol O-acyltransferase 2)
- DGAT2 (diacylglycerol O-acyltransferase 2)
- PNLIPRP1 (pancreatic lipase related protein 1)
- PNLIPRP2 (pancreatic lipase related protein 2 (gene/pseudogene))
- MOGAT1 (monoacylglycerol O-acyltransferase 1)

Gene set: TG(20:3n6/18:0/20:4(5Z,8Z,11Z,14Z))
Link: http://www.hmdb.ca/metabolites/HMDB53690
